Set: lmn-1
Species: Caenorhabditis elegans
Database: WormEnrichr library PPI Hubs BioGRID 2018
Set type: interaction partners of the named gene

Genes (31):
- cdt-1 (CDT1 Geminin-binding domain-containing protein)
- cnt-1 (ANK_REP_REGION domain-containing protein;Arf-GAP with coiled-coil, ANK repeat and PH domain-containing protein 2;Truncated cnt-1)
- cul-3 (Cullin family profile domain-containing protein;Cullin neddylation domain-containing protein;Cullin-3)
- dlat-1 (Dihydrolipoyllysine-residue acetyltransferase component of pyruvate dehydrogenase complex, mitochondrial)
- eif-3.D (Eukaryotic translation initiation factor 3 subunit D)
- elb-1 (Ubiquitin-like domain-containing protein)
- gst-23 (Glutathione S-transferase)
- hcp-6 (Condensin-2 complex subunit hcp-6)
- ima-3 (Importin subunit alpha-3)
- inx-8 (Innexin-8)
- klp-11 (Kinesin-like protein)
- knl-2 (Kinetochore null protein 2)
- lgc-9 (Neurotransmitter-gated ion-channel ligand binding domain protein)
- lmn-1 (Lamin-1)
- mel-28 (Protein mel-28)
- mpk-1 (Mitogen-activated protein kinase mpk-1)
- npp-1 (Nucleoporin Nup54 alpha-helical domain-containing protein)
- npp-10 (Nuclear pore complex protein Nup98)
- npp-19 (Nucleoporin NUP35)
- npp-7 (RanBP2-type domain-containing protein)
- pas-7 (Proteasome subunit alpha type-3)
- rga-3 (Rho-GAP domain-containing protein)
- rgs-7 (C2 domain-containing protein;RGS domain-containing protein;Regulator of G-protein signaling rgs-7)
- rsa-1 (Serine/threonine-protein phosphatase 2A regulatory subunit rsa-1)
- sas-4 (Spindle assembly abnormal protein 4)
- sqt-1 (Cuticle collagen sqt-1)
- tac-1 (Transforming acid coiled-coil-containing protein 1)
- tlf-1 (TATA box-binding protein-like 1)
- vbh-1 (RNA helicase)
- xpo-1 (Exportin-1 C-terminal domain-containing protein;Importin N-terminal domain-containing protein)
- zyg-8 (Serine/threonine-protein kinase zyg-8)
